RERF-LC-OK
Homo sapiens, Harmonizome dataset Klijn et al., Nat. Biotechnol., 2015 Cell Line Gene Expression Profiles

cell line derived from lung (Klijn et al., Nat. Biotechnol., 2015)

Set type: cell line
Association: gene-cell line associations by differential expression of gene across cell lines
Measurement: gene expression by RNA-seq

High expression (707):
MARCHF3, FAM13B, MICAL2, EPB41L2, CLIC4, PPME1, KIRREL3, PKD2L2, LOC100130172, HIVEP2, CHST14, KIF20A, AIG1, ANKRD13A, MOK, USP47, RAB11FIP5, FCHSD1, RIC8A, RCN1, AOX1, SLC12A8, LIMA1, NDST1, LINC02901,
C2CD3, LOC100133091, NCEH1, RABGEF1, PAX6, AP1M1, VAMP7, ARHGEF12, PARVA, SAR1A, ENPP1, PTPRG, GNAT2, SLC22A1, AHNAK, SLC13A4, MMP19, MYLK-AS1, PTPRG-AS1, TRAM2, DOP1B, DOCK3, MYLK, KIFBP, DDAH1,
TICAM2, TAB2, FAABTP, ERLIN1, CCDC80, IPO7, TRIO, CCNB3, POMZP3, LOC100506639, MAP3K7CL, DNAJB6, MAP4, SNORD45C, RAPSN, PACS1, TACR2, TSPAN18, GTF2IRD1P1, MIR877, WDR70, MTCH1, TLL2, TMED7-TICAM2, CFL2,
POGLUT3, DIXDC1, SYNJ2, SCNN1D, ZNF664-FAM101A, YKT6, PPP3CB, VCL, KIF23, RIPK1, HDAC3, GPR137, NUDT22, LOC100652897, REEP3, AASS, STEAP3, ADAMTSL5, NCAPG2, QKI, RWDD1, SEC24C, GLT8D2, CEP250, LY6G5B,
LINC01963, GARIN1A, TSC22D2, EEA1, CILK1, HK1, IK, FADS3, CEP57L1, HERC4, SORT1, WDR46, SNX15, CCDC88A, FLOT1, POLR2J4, MED19, PBX3, MIR1178, RRP36, ZFP91-CNTF, OPN1SW, NT5E, CEP55, CKAP5,
GLTP, RASA1, ZFP91, MTMR12, REV3L, POFUT4, FSTL1, EXOC3, SERTAD2, PRDM11, CREB3L1, MIR4657, WNT3, LPP, AQP6, SEC22B, DND1, MIR4746, ZNF77, LINC03124, PDZD2, UGCG, SGO2, RNF11, DNAJB12,
DLG1, MIRLET7BHG, NODAL, BDNF-AS, H2AZ2, TRIM44, FBXO9, SEPTIN10, PTTG1, CD164, TTK, SPEG, ANLN, KIF20B, BDNF, RHOBTB3, WDR55, RARS1, SCG5, PTPN21, NFIC, BIRC2, FYCO1, KNSTRN, LRRN4CL,
CHRNA10, SNORD101, ANKIB1, CNTF, ICE1, PCDHB13, RNF26, HEG1, SMPD1, IGF2BP2, CEP164, TMEM44, CAMK2A, C6orf120, PDE4DIP, NOTCH2, MARCHF8, DOCK1, METTL2B, TCF19, RIN3, CALU, CLMP, TEAD1, MIR4690,
CALD1, ZNF621, RHEB, GAS6, PEA15, NCBP2, SNORA70, ATG5, CNN3, DELE1, ATP13A3, CDC25C, UACA, RBPJ, GAS2L3, ASAP3, EML3, CNOT11, MSH3, PHACTR4, FHL1, ULBP3, CENATAC, ZSWIM8-AS1, PHF1,
ULBP2, ARHGEF17, KAT5, SNORD45B, ULBP1, MAPK8, PEAK1, NUP43, LINC00294, SUMO3, EVI5L, SBDSP1, APPL2, BACE1-AS, CORO1C, CNTNAP1, LRIG1, PURA, PJA2, CUL4B, KIF18A, NUP98, SLC35B4, CDCA8, ELOA,
LMOD1, AHRR, GINM1, SPTBN5, RAPH1, APBB3, PODXL, TECTA, RPL26L1, KIAA1549L, FAM111A, WASF2, TRAM2-AS1, EIF2B1, GSDME, CEP43, ZNF268, PPIF, LMCD1, MKI67, TAS2R14, DAP, BRD9, WNK1, OXSR1,
UBE2D4, RAI14, SLC38A12, TAP2, CSGALNACT2, GNRH2, RPL13AP20, MXRA7, PALLD, TECPR1, SUPT3H, TUBB2A, APRG1, CAST, CACNA1C, PCSK7, BORCS7, IL6ST, HIF1A, CDC50A, LOC100288637, CD274, LOC145694, CNN1, RARS2,
AGPAT1, SLC25A34, SENP2, C6orf89, OSMR, SLC5A4, PCGF5, GNAI2, PANX1, LOC100287837, CPOX, PRICKLE2, TMEM9B, OGFRL1, DENND5A, UBE2G2, RNF145, RAF1, QTGAL, ILK, TRPM2, FBXW11, CTSW, LOC100506870, PLEKHA7,
MYBL1, HIPK2, NIN, TMED7, SEMA7A, CPLANE1, CIT, LOC100288152, DLG1-AS1, AGAP6, ABCF1, PNPLA2, RBM44, RSPH3, B3GNT1, RAPGEF6, GAL3ST3, CCDC17, ADO, HCG18, AUTS2, PINK1, LOC100507460, UCP3, PLCE1,
RASD2, PLIN3, ACP2, LINC00997, MICA, ARRDC3, WASHC2C, PRC1-AS1, TXLNA, ACTA2, SERINC1, SPDL1, LNP1, CCN1, LANCL2, TMEM161B, SBF2, STAG1, DEK, NBPF1, TCP11L1, SNORD45A, PTTG1IP, CENPA, DST,
ZNF558, PRC1, CPPED1, RIMOC1, CCDC85B, CCDC82, TAGLN, AFAP1L1, PKD1L1, PCDHB14, ZNF432, FAM149B1, SCN8A, CCDC85C, NRM, TMEM51-AS1, LYRM2, CKAP2L, GNG12, ZNF699, TMEM138, PRR11, SNORA3A, WBP1L, RUNX2,
ANKRD52, ST3GAL3, ZNF266, DIAPH3, ATL3, LATS1, P3H3, SART1, COPB1, FMNL3, LOX, PLA2G15, UBL7, DNAJC24, SCRN1, HAPLN3, FAM87B, TRIM23, NUP155, SGMS1, POC1A, SLC25A16, USP16, MIR106B, L3HYPDH,
MTFR1L, PRKCA, SNORD52, CHST3, MRPL42P5, LOC642361, POM121C, AOC2, NRAS, TBC1D12, SNORA55, MANEA, RPF2, BTN2A1, CREB5, ADGRE5, OPTN, FLACC1, VPS8, JCAD, ATXN1, COMMD9, NUDCD3, PLAC8L1, TCAF2,
CAP2, EPAS1, CSKMT, ZNRF2P1, TRIM8, SKA2, ARHGEF9, MINPP1, ZSWIM8, CCDC15, SNORD50A, BACE1, ENO1-AS1, DDX50, PURB, CCHCR1, B3GAT3, WNT5B, CAPRIN1, ZPR1, SLC35A4, SMIM3, MAP3K7, TRIM6, SNORA16A,
CERS5, NUDT13, AP2M1, BCL7B, RING1, CCDC162P, URGCP, NBPF8, ZNF35, VMA21, CREBL2, KMT2A, PRKAR2A, TRDMT1, TRAF3, LTBP1, AVEN, MICB, TRAPPC14, AXL, FERRY3, TNFSF9, ZFAND4, ARHGEF18, SNORA61,
KLF12, MIR4658, SNX14, C5orf15, INAFM2, RABGGTB, KIF13A, ANXA7, ACBD7, MSS51, TGFBI, NAP1L1, RACGAP1, GPR176, DTX2, KIAA1586, ZFAND3, GNB5, RFX2, ARL13A, OSTM1, VPS26A, TIMM23, PLK2, MFAP3,
RETREG2, YIPF1, RAB3B, RAET1K, ATF6B, ATG13, DOK1, RPP40, KIFC1, WDR27, PSMD6-AS2, POLR2M, MIR4691, SLC9A3, LOC100128130, LRP11, QSER1, MAP3K3, MAP3K4, ERAP1, NKX3-1, DNAJC9, C4B_2, SLC39A13, PARGP1,
SNX19, RHOG, PSRC1, C20orf204, SEMA4F, AFF4, NFIX, TNFSF10, LINC00115, CD82, CAVIN1, QRICH2, ATP2B4, HRH1, CFL1, BLTP3B, PCDHB10, UBLCP1, RUBCN, FOXN3, TGFB2, TRAIP, SYDE1, DHFR, SNORA57,
TNS1, SNX3, TLN2, FUCA2, MRAS, CTNNAL1, STARD3NL, SBDS, CYP2U1, BAG6, AOC3, GBF1, C4B, NIPBL, NSF, ECD, SNX24, ATG2A, NUAK1, MAML2, TTC1, PHTF2, HARS1, DHRS2, PYROXD2,
IQGAP3, TAS2R68P, DYNC1H1, PLAGL1, LDHA, SNORD50B, TRIM39, EIF5A2, CLP1, PICALM, ELOVL1, C4A, ZNF439, SNORA81, FOXP1, PPIP5K2, C2, CLPTM1L, LDLRAP1, RNF216, EZR, GNA12, PIK3C2A, SNORA4, HFE,
VAMP3, PSMD2, CASS4, ZSCAN25, IKBIP, BCAP29, PAK1IP1, FAM32A, PRKAG1, DRAP1, STK38, FAM168A, NPTN, MOB2, PLCB4, CDH24, MALT1, RCN3, ITGA1, HIF1A-AS2, MSANTD2, MATN2, FBXO3, SAMD4A, SNORD6,
RAET1G, CBR3-AS1, ADPRS, LATS2, UBE3C, CD59, ZSWIM6, FHAD1, CACNA1A, EMC1, CLDND1, RTN4RL2, DCTN4, ZFR, GHRLOS, RDX, IFFO1, SNORA63, THBS1, TINF2, L1CAM, CDC40, PPP2R5D, PTS, TEX56P,
LOC730101, NCOA4, PRKCE, LYSMD2, NRXN2, SNORD29, ARG2, PPARD, MSN, DROSHA, MICU1, TRIP10, GANAB, TMEM185B, ALKBH3, CDCA3, TMEM248, KCTD2, TMEM237, AMHR2, OXTR, MTMR2, LRRC20, E2F8, LOC648987,
MMS22L, BTBD6, MECP2, MAP3K6, DPH3, CREBRF, KHDC1

Low expression (818):
ZNF770, STKLD1, AQR, EML2, FGF11, NF1, TMTC2, SNAI3, RIDA, LTB, GAREM1, LINC02878, KRTCAP2, CFAP210, MARCKSL1, CBY1, COL2A1, LOC389906, LOC100507670, IVNS1ABP, ALG10B, CBLB, RAB30-DT, RCOR2, RPRD1B,
COBLL1, SHANK3, SLC2A11, SMARCA5, ADM2, LOC401127, CCDC191, L3MBTL1, ZC3HAV1L, UBA6-DT, RNF135, ATP6V1G1, ABCA5, FBXW4P1, LAMTOR2, ZFAND5, SLC2A13, ZNF296, PARS2, ADGRA3, C9orf152, H2BC18, PTP4A3, CCDC120, B9D1,
DNAJA3, ZNF189, GRIN1, UBQLN1, RDH14, ANKRD65, ZCWPW1, C1QTNF9B, RAB28, TIGD4, THNSL1, NDUFS2, CHD5, MYPOP, SEPHS2, EDF1, NT5C1B-RDH14, KIF27, SETDB1, ANKRD19P, ALDH5A1, ZNF37A, PIGC, PRDX4, GAA,
PTER, AIFM1, ACO2, FBXL16, TOB2, HSD17B10, KICS2, MRPL9, PNCK, NDUFA1, NPC1L1, COLEC11, ULK2, ATP5MC3, INTS14, UBE2R2, FLAD1, TMEM141, QNG1, SPG21, MIPEP, ODR4, MCTS2, TSGA10, METTL13,
FAAHP1, INMT-MINDY4, CD72, SESTD1, WDR31, NUFIP2, RMRP, RAB3D, BPNT1, DPH6-DT, CYC1, DHX35, PITPNC1, PTPN1, LINC01816, STMN3, CDNF, TOP1, CRACD, SWT1, NFXL1, CAPN11, CFAP43, ARF1, ZMYM2,
CLTRN, PPP5C, ZNF552, RPP25L, PCCA, ISG20L2, MYO15A, STX6, TMEM102, HOMER1, DDTL, MINDY4, HS1BP3, CCDC148, DPM3, COL9A3, TXN, KCNH2, DLL4, TMEM170A, CARNS1, PTP4A1, SEC61B, NDUFB10, GIT1,
SDE2, TRIB1, PPM1L, OMA1, PDRG1, CCT3, MDS2, NDUFA8, LRRC37A6P, N4BP2, SH3BP1, ABHD17B, CTSO, MDH1B, VPS72, YTHDF1, NFX1, TMEM70, MTFMT, GSS, PFDN2, SNX27, GPR179, BBS12, SEC16A,
NES, CLCN5, IQCK, ZNF460, PRCC, RBAKDN, PGF, DDC, OSCAR, COG4, SLC43A2, DDT, ZNF425, HINT2, SH2D3C, TGIF2-RAB5IF, FUT2BP, SEMA3A, ADAMTS13, H2AC20, IMPA2, HM13, ZBTB33, LOC100147773, CNPY2,
TMEM250, RNF114, NDUFB9, APOE, GPT2, SNAI3-AS1, MIR1292, NAXE, DNAJC27-AS1, DARS2, RBM39, NIT1, RUNDC3A, NDUFA3, C12orf76, SEPTIN3, PDHA1, ZNF7, RNPEP, BAG4, PMPCA, ARHGAP42, GAREM2, SPATA2, HAP1,
OAZ3, SPRY1, MPG, LOC646021, EIF2S2, CFD, UQCR10, MCL1, DHFR2, HSD17B14, TSACC, CYBA, RBIS, CDK5RAP1, ANKRD46, SENP8, ROMO1, AIFM3, DNPH1, NELFA, EFNA2, PRR5-ARHGAP8, PDE4A, MIR632, PRUNE1,
ADAP2, MRPS12, RALGDS, CDIN1, UQCRB, ARHGAP24, RHOU, YBX2, FGD3, CYTH1, CIMIP7, AP1AR, SMIM26, PALM, CAMKMT, RBBP5, FIP1L1, RPL38, NDUFV2, UQCRC2, TRAF4, SNRPE, MYL5, RAB38, ZNF280C,
STK35, ITCH, MPC2, MTERF3, CFAP53, ICA1, ACKR2, NCOA2, DNAJA2, COX6C, CEBPA, COQ4, TEFM, HAX1, IQCH-AS1, GLOD4, ATP5ME, NDUFB11, GDPD1, NUDT7, ADGRG2, FSAF1, MRPL13, KNOP1, DNMT3A,
LYSMD1, FBL, UCHL5, TMC6, RBM38, MTX1, STAT6, ERGIC3, ZNF235, PALB2, NELFCD, GNAS, RUNDC3B, UBE2Q1, L3MBTL3, ZMYND19, MIR573, NAA35, MCCD1, PELI2, LRRC73, TARS2, RAB5IF, ZNF34, ARNT,
PDP2, USP43, GZF1, LRRIQ3, PYCR2, KGD4, ZNF672, WNK2, PEX2, HES1, METTL25B, SYN1, JAG2, ALG5, CBFA2T2, OCIAD2, PATZ1, FGFR3, FMC1, PRR29, ZFP69, TRIM11, PRR5, TMEM186, MYBPC2,
RBMX2, PSMG3-AS1, ZBED5-AS1, HTATSF1, ODF2L, SRCIN1, MRPS14, SACK1H, TMEM192, INTS6, NUDT9, ZBED4, MRPL15, C1orf35, DCTPP1, ARL8A, DDX28, TBX21, ZFP64, HDHD3, LAMA5, DLL3, ETV3, NPIPA2, MRPL24,
TRIM69, TLE2, DNAAF1, NORAD, CCDC51, LOC100506207, DIPK1B, DPH6, GFER, PDCD7, XPNPEP3, MSRB2, GLRX2, SOX4, MKNK2, AHCY, SCAF4, H2BC21, RRN3, MRPL38, MIR1204, LOC100507291, TSEN15, TMEM116, RUSC1-AS1,
MAP4K1, ZSWIM1, TOR3A, TMTC4, BAZ2A, SERPINI1, AK8, RNPS1, KITLG, KAT14, ENY2, CPNE7, THBS4, RTN2, RAPGEF5, DHX34, EBF4, FRAS1, CHD1L, PCOTH, KLHL8, ZNF623, ZRANB3, CENPV, USP27X,
PARN, TRAPPC2L, MIR611, BFSP1, RAD23B, GOSR1, MCF2L, LOC100507258, FAM117B, AMMECR1, SPTBN2, LRP3, CHMP4B, LOC100289361, SNHG8, LRRC46, CTNNBL1, UBOX5, LRRC37A4P, TAB1, TRIB3, PAM16, PPM1H, HAUS3, MTFR1,
FLRT1, PANX2, USP7, COPZ1, NUP133, TP53RK, RPS6KL1, ZNF687, ZNF337, DENND6B, ATP6V1B1, ZNF385C, UTP25, CHMP2B, COX4I1, BRD1, TP53TG1, DNAI4, AGO2, PTGR2, ZNF609, SPACA9, DNAJC3-DT, RAB4B-EGLN2, FHIT,
OXLD1, CTSH, CDC42SE1, FABP5, MFAP3L, PHF8, MRM3, USP53, BOLA1, MAPK15, TMEM208, ANGEL2, TRAP1, PHOSPHO2-KLHL23, ITFG1, ZNF766, HR, IST1, DDRGK1, SERTAD3, RAC3, RPP25, INTU, RPS11, RPL8,
MGAT3, MRM1, TAF1A-AS1, SCAI, GGACT, STOML2, RALY, ATP5F1E, ANKRD16, LCK, PYCR3, BCR, RHPN1, RPL35, ZNF407-AS1, RPS15A, DEDD, CLPX, SLC12A7, ALOX12B, ITPKC, NMRK1, DZANK1, IQANK1, TMEM39A,
ACVR1C, FMR1, PQBP1, PSKH1, ZNF749, PIGU, SMIM11, DEDD2, UTP23, TYMP, SGK2, UBQLN4, LOC100506282, FUT2, NPIPA3, LSM6, NYNRIN, FDPS, CPLX1, DYNC2LI1, SS18L1, PPA2, SLC3A2, ISCA1, C8orf76,
RINL, DCUN1D4, NDUFAF5, CDC73, UQCC4, RPL18, RASA4CP, MIR639, RC3H1, TRMT1L, LINC00467, FAM227A, PIK3C2B, HMGCL, LOC100505870, CCDC125, RPL9, RPL22, TMEM144, CACNA1I, RPS19, TMEM183BP, TRIM32, NDUFB4, NXT1,
ZXDB, CACNA2D2, UCK2, NOX1, C1orf53, PSMD8, PRDM12, COL9A2, SNORD119, SRP9, ATP11A, FUNDC1, DNAI7, COX18, SEPSECS, POLR3K, PACRGL, SLC30A5, N4BP3, STK38L, ECH1, LOC100130093, NUP50-DT, ITGAL, H2BC7,
DAP3, PDE3B, ELOB, PCIF1, TENT4B, ZNF141, LONRF3, LOC100130027, ZFR2, INAVA, AARS1, VWA1, WWP1, LYPLA1, FBXO41, GRHPR, ZNF581, COX5B, TMEM68, NOA1, CASC2, RMDN1, SQLE, BLOC1S4, ZNF805,
KLHL23, SLC71A3P, ZC3H11A, TSPAN12, POGK, GTSE1-DT, GRSF1, VGF, PELI1, PSMB4, H4C16, NBR2, NMNAT1, ESPN, VMO1, FCGRT, ATP5F1EP2, ACBD6, KIAA0825, TASP1, ADCK1, OSGIN2, AKAP6, RLIM, FBXO46,
SLMO2-ATP5E, TYW2, XBP1, RB1, TNK1, ENSA, TOMM40, PRMT1, ATF4, C11orf65, ARFGEF2, BCL9, FAM171B, FLYWCH1, BLOC1S3, LOC100291105, MRPL55, PHF6, IMMP2L, TGFBR3L, TRAM1, EMILIN3, LRRK1, RFC3, RABL6,
IARS2, VPS35, CKS1B, NME1-NME2, DDX31, NDUFB1, JMJD4, PDXDC1, POLR3E, GULP1, JTB, BCORL1, ZBTB7B, TRMT44, TTI1, C19orf48P, GSR, COP1, NME2, PDGFB, NBN, KLHDC4, SAMD10, MTBP, SIAH1,
CATIP, C1orf74, CDK8, PHOSPHO2, GFM1, DNAJC15, DAAM1, PLEKHB1, MROH8, EGLN2, LACTB2, DMC1, ASH1L-AS1, DGCR6, ZNF341, EMC6, MKRN2OS, ERP44, KLHL12, FMNL2, TIMM50, DYNLRB1, EMILIN2, ANKRD17, TSTD1,
ASS1, MTFP1, CHRNB1, IGFBP3, ZC3H18, UBE2I, MORC2, SYP, CSTF1, C1orf56, TTLL9, MYB, GPLD1, PLXNB1, PSMD4, TMEM268, FBXL19, VCAN, H3-3A, XIAP, KIFAP3, CCNE1, LGALS4, BTBD3, MCRIP2,
LINC01061, NSMCE1, SLC9B1, DEPTOR, ZMYM5, GGA2, IQCH, LOC400099, ZNF768, MERTK, NUDT14, ATP5MC1, DNAH2, RMND5A, OCIAD1, MORN1, MRPL44, SESN2, ANGPTL4, LEKR1, CHRD, PTK2B, TMEM177, CDC26, FIZ1,
ZNF174, SLC25A5, STRN4, H4C8, PET117, ZNF526, ZNF397, OPRL1, TFAP4, CFAP20, GTF2E1, AASDH, CAPS2, IARS1, SLC7A5P1, SLX4IP, TBC1D30, RTL10, LOC286190, NFS1, TMC2, RAB14, TAF1, N4BP2L2, PPAT,
ASTN2, LOC100506127, NDRG3, NPR1, SAP18, NAF1, DRAM2, MBTPS2, CBX8, ZNF467, H2BC8, SLC48A1, ZNF48, LINC01144, MRRF, ZNF786, SNX12, ACSS1
